D-mannose binding
Gallus gallus, Gene Ontology annotations

Binding to mannose, a monosaccharide hexose, stereoisomeric with glucose, that occurs naturally only in polymerized forms called mannans.

Identifier: GO:0005537
Parent terms: is a monosaccharide binding
Aspect: molecular function
Evidence codes: IBA biological aspect of ancestor; IEA electronic annotation; ISS sequence or structural similarity

Genes annotated directly (3):
- LMAN2L (lectin, mannose binding 2 like): enables, IBA
- COLEC11 (collectin subfamily member 11): enables, IEA; ISS
- LMAN2 (lectin, mannose binding 2): enables, IBA; IEA

Genes annotated directly: enables, IEA (7):
CLN5 COLEC10 IGF2R LOC428421 MRC3 MRC4 MRC5
